Gene list: dosage compensation (GO:0007549)
Species: Caenorhabditis elegans
Database: WormEnrichr library Coexpression Predicted GO Biological Process 2018
Set type: genes predicted for the term from their co-expression with genes already linked to it

Genes (139):
- hmg-1.1 (HMG box domain-containing protein)
- epg-7 (Autophagy-related protein 11 C-terminal domain-containing protein)
- unc-37 (Transcription factor unc-37)
- let-418 (Protein let-418)
- nono-1 (NOPS domain-containing protein;RRM domain-containing protein)
- snr-3 (Sm domain-containing protein;putative small nuclear ribonucleoprotein Sm D1)
- sdn-1 (Syndecan;putative syndecan)
- skr-7 (Skp1-related protein)
- hlh-2 (Helix-loop-helix protein hlh-2)
- lin-12 (lin-12/Notch intracellular domain)
- capg-1 (Condensin complex subunit capg-1)
- cnt-2 (Arf-GAP with ANK repeat and PH domain-containing protein cnt-2)
- Y105C5A.1 (ELM2 domain-containing protein)
- dpy-22 (Mediator of RNA polymerase II transcription subunit 12)
- epc-1 (Enhancer of polycomb-like protein)
- nsy-1 (Mitogen-activated protein kinase kinase kinase nsy-1;mitogen-activated protein kinase kinase kinase)
- epg-2 (Ectopic P granules protein 2)
- ash-2 (B30.2/SPRY domain-containing protein;Set1/Ash2 histone methyltransferase complex subunit ash-2)
- ain-2 (ALG-1)
- efl-1 (E2F/DP family winged-helix DNA-binding domain-containing protein)
- elof-1 (Transcription elongation factor 1 homolog)
- cya-1 (G2/mitotic-specific cyclin-A1)
- rsp-6 (putative splicing factor, arginine/serine-rich 6)
- alg-2 (Protein argonaute-1)
- R04A9.7 (Non-specific serine/threonine protein kinase)
- ung-1 (Uracil-DNA glycosylase)
- lnp-1 (Endoplasmic reticulum junction formation protein lunapark;Endoplasmic reticulum junction formation protein lunapark-1)
- sex-1 (Steroid hormone receptor family member cnr14)
- cdh-4 (Cadherin-4)
- bra-1 (MYND-type domain-containing protein)
- eya-1 (Protein phosphatase eya-1)
- ztf-11 (Zinc finger protein ztf-11)
- pap-1 (Poly(A) polymerase)
- cht-1 (putative endochitinase)
- dpff-1 (Zinc finger protein dpff-1)
- rsp-2 (putative splicing factor, arginine/serine-rich 2)
- pkn-1 (protein kinase C)
- tsp-21 (Tetraspanin-21)
- cls-3 (Protein CLASP-3)
- hmg-1.2 (High mobility group protein 1.2)
- dpy-27 (Chromosome condensation protein dpy-27)
- uaf-2 (RNA-binding protein;Splicing factor U2AF 35 kDa subunit)
- swsn-1 (SANT domain-containing protein;SWI/SNF complex subunit SMARCC2;SWIRM-assoc_1 domain-containing protein)
- coh-1 (Rad21/Rec8-like protein C-terminal eukaryotic domain-containing protein;Rad21_Rec8 domain-containing protein)
- lsy-2 (Zinc finger protein lsy-2)
- cdl-1 (Histone RNA hairpin-binding protein)
- lin-15B (Protein lin-15B)
- epg-6 (Ectopic P granules protein 6)
- sdz-28 (BTB domain-containing protein)
- Y53G8AR.9 (C3H1-type domain-containing protein)
- cdc-14 (Tyrosine-protein phosphatase cdc-14)
- mag-1 (Protein mago nashi homolog)
- flh-3 (FLYWCH transcription factor 3)
- sop-2 (Polycomb protein sop-2;SAM domain-containing protein)
- zen-4 (Kinesin-like protein)
- mdt-18 (Mediator of RNA polymerase II transcription subunit 18)
- set-1 (Histone-lysine N-methyltransferase set-1;SET domain-containing protein)
- cbp-1 (Protein cbp-1)
- kle-2 (Condensin-2 complex subunit kle-2)
- pix-1 (SH3 domain-containing protein)
- K05C4.9 (Protein zyg-11 homolog B)
- ebax-1 (SWIM-type domain-containing protein)
- cfz-2 (Frizzled-2)
- rnp-3 (RRM domain-containing protein)
- sdc-1 (C2H2-type domain-containing protein;Zinc finger protein sdc-1)
- swan-1 (WD_REPEATS_REGION domain-containing protein)
- xnp-1 (Transcriptional regulator ATRX homolog)
- nrde-3 (Nuclear RNAi defective-3 protein)
- fox-1 (Sex determination protein fox-1)
- cdt-1 (CDT1 Geminin-binding domain-containing protein)
- hcp-6 (Condensin-2 complex subunit hcp-6)
- cyd-1 (G1/S-specific cyclin-D)
- lin-53 (putative histone-binding protein lin-53)
- cav-1 (Caveolin;Caveolin-1)
- sys-1 (Beta-catenin homolog sys-1)
- ceh-43 (Homeobox domain-containing protein;Homeobox protein ceh-43)
- cyb-1 (G2/mitotic-specific cyclin-B1)
- hrpa-1 (Heterogeneous nuclear ribonucleoprotein A1)
- atg-2 (Autophagy-related protein 2)
- flwr-1 (Calcium channel flower)
- sftb-2 (PSP proline-rich domain-containing protein)
- snfc-5 (SWI/SNF Subunit INI1 DNA binding domain-containing protein)
- ceh-20 (Homeobox protein ceh-20)
- rsp-4 (putative splicing factor, arginine/serine-rich 4)
- ceh-39 (Homeobox protein ceh-39)
- lin-65 (ML domain-containing protein;RING-type domain-containing protein;uncharacterized protein)
- sax-3 (Protein sax-3)
- mcm-7 (DNA replication licensing factor MCM7)
- his-72 (Histone H3.3 type 2)
- ced-11 (Protein ced-11)
- chd-3 (Chromodomain-helicase-DNA-binding protein 3 homolog)
- atg-16.1 (Autophagic-related protein 16.1)
- hel-1 (Spliceosome RNA helicase DDX39B homolog)
- asd-1 (RRM domain-containing protein)
- dhhc-1 (Palmitoyltransferase)
- tba-1 (Tubulin alpha chain)
- cul-1 (Cullin-1)
- ntl-2.1 (NOT2/NOT3/NOT5 C-terminal domain-containing protein)
- arr-1 (Beta-arrestin arr-1)
- rsp-8 (RNA-binding protein;RRM domain-containing protein)
- mig-14 (Protein wntless homolog)
- gei-4 (BZIP domain-containing protein)
- lgg-1 (Protein lgg-1)
- tam-1 (RING-type domain-containing protein)
- let-526 (ARID domain-containing protein)
- mig-2 (Ras-related C3 botulinum toxin substrate 1;Signal recognition particle protein)
- prp-40 (Pre-mRNA-processing factor 40 homolog B;WW domain-containing protein ZK1098.1)
- lsy-12 (Histone acetyltransferase lsy-12)
- pola-1 (DNA polymerase)
- npp-4 (Nucleoporin p58/p45)
- apc-11 (Anaphase-promoting complex subunit 11)
- T24H7.2 (Hypoxia up-regulated protein 1)
- F33H2.3 (Acidic leucine-rich nuclear phosphoprotein 32-related protein 1)
- ubc-3 (UBC core domain-containing protein;UBIQUITIN_CONJUGAT_2 domain-containing protein)
- lin-66 (GATA-type domain-containing protein)
- gfi-3 (Protein gfi-3)
- acin-1 (SAP domain-containing protein)
- let-19 (Mediator of RNA polymerase II transcription subunit 13)
- cdk-4 (Cyclin-dependent kinase 4 homolog)
- top-1 (DNA topoisomerase 1)
- rsp-3 (putative splicing factor, arginine/serine-rich 3)
- mec-8 (RRM domain-containing protein)
- unc-84 (Nuclear migration and anchoring protein unc-84)
- ceh-21 (Homeobox protein ceh-21)
- pbrm-1 (Bromo domain-containing protein;HMG box domain-containing protein)
- cec-4 (Chromo domain-containing protein cec-4)
- elt-1 (GATA-type domain-containing protein;Transcription factor elt-1)
- arf-1 (ADP-ribosylation factor 1-like 2)
- cdc-25.2 (M-phase inducer phosphatase;M-phase inducer phosphatase cdc-25.2)
- spat-3 (E3 ubiquitin-protein ligase RING2 homolog spat-3)
- sup-36 (SUPpressor)
- C56E6.2 (Ras-related protein Rab-21)
- snrp-3 (U1 small nuclear ribonucleoprotein C)
- mab-20 (Semaphorin-2A)
- ham-3 (SWI/SNF chromatin-remodeling accessory subunit 1)
- top-2 (DNA topoisomerase 2 top-2)
- spr-3 (Suppressor of presenilin protein 3)
- sms-2 (Phosphatidylcholine:ceramide cholinephosphotransferase 2)
- rnp-7 (U1 small nuclear ribonucleoprotein 70 kDa)
